# POU4F1 (POU class 4 homeobox 1)

Organism: Homo sapiens
Source: DoRothEA, low-confidence levels D and E
Confidence scale: A (highest, curated) to E (lowest, predicted from motifs or co-expression)

Confidence E, positive mode of regulation (398):
AAR2, ABCA10, ABCA5, ABCC10, ABCC5, ADAT3, ADCY10, ADH4, AGA, ALG14, ALOX15B, ANAPC5, ANKAR, ANKHD1, ANKHD1-EIF4EBP3, APOBEC3B, ARFGEF1, ARHGAP22, ARHGEF7, ARMC3, ARPP21, ASCL4, ASIC1, ASIC5, ASPH,
ATP11B, ATP13A3, ATP6V1H, BCL2L15, BEGAIN, BICD1, BLTP3B, BRDT, C17orf78, C5, C9orf78, CA10, CABP4, CACNA2D3, CARMIL3, CAT, CBLN1, CBX6, CCDC30, CCDC68, CCDC91, CCNA2, CD1E, CD226, CD274,
CD84, CDCP2, CDH18, CDH19, CENPT, CEP350, CERKL, CFHR3, CHD1, CHN2, CHRNB1, CIB1, CLASP2, CLDN10, CLEC17A, CLECL1, CNTN1, CNTN5, CNTNAP3B, CNTRL, COL14A1, COL6A6, COMMD3, COMMD3-BMI1, COX17,
CPSF6, CTAGE15, CTAGE6, CTAGE8, CTAGE9, CTBP2, CTNNBL1, CTNND2, CTSV, CTTNBP2NL, CXCR5, CYFIP2, CYLD, CYP51A1, DEFB114, DEFB119, DEMA1, DHX57, DIABLO, DLC1, DLD, DMD, DMXL1, DNAAF3, DNAI1,
DNAI7, DNAJB2, DNAJC22, DOCK10, DSG3, EEF1E1, EHD4, EIF4EBP2, EIF5B, EIF6, ELAVL4, ELL, ELP1, EN2, ENPP1, EPB41L3, EPHA4, EPHA6, EPHB4, EPM2A, ERF, ETV5, EXOC1, EYA2, FAM13A,
FAM219A, FAT3, FBXO28, FBXO3, FERD3L, FGF13, FGF5, FN1, FOXP1, FOXP2, FYB1, GABRR1, GADD45A, GALNT1, GARIN2, GARIN4, GBA2, GDF3, GPALPP1, GPR158, GPR161, GPR3, GPR88, GRIK1, GRIN2A,
GRIN2C, GRM5, GRWD1, GTPBP1, HBS1L, HDAC6, HERC4, HESX1, HMGCR, HORMAD2, HPSE, HSP90AA1, HSPA12A, HSPBAP1, HYAL1, ID2, IGFL4, IL36R, IL38, INSIG2, IQCF1, ISG20, ISLR2, ITIH4, ITSN1,
KAAG1, KCNIP4, KCNJ13, KCNV1, KCTD16, KIF11, KIF20B, KITLG, KLHL23, KLHL41, KLRK1, KPNA2, LARP1, LATS1, LGI2, LINC02693, LIPC, LIPG, LMO1, LMO3, LRRC47, LRRC61, LRRD1, LRRIQ1, LTBP1,
MACF1, MAGED1, MCF2, MCF2L, MCM9, MCTS1, MEIS2, MEPCE, MIF4GD, MNDA, MON2, MPDZ, MRPS22, MRRF, MTAP, MTCL3, MTHFR, MTRES1, MTSS1, MUC7, MYC, MYLK, MYRIP, MYT1L, N4BP2,
NABP1, NAPG, NBPF10, NBPF11, NBPF14, NBPF20, NCAM2, NCOA1, NCOA2, NEB, NEIL3, NEMF, NEUROG1, NLRP4, NMD3, NNMT, NOTCH2, NOTCH2NLA, NPVF, NT5DC1, NXT1, OPA3, OR10A6, OR14I1, OR2M5,
OR4E2, OR52N1, OR5B17, OR5K4, PCDH11X, PCDH17, PCDHA2, PCDHB6, PCDHGA9, PCED1B, PCM1, PCNX1, PDE11A, PDE4B, PDE4D, PDE6H, PEX1, PGBD1, PHF8, PIEZO2, PIK3CB, PKD1L2, PLA2G4E, PLAC9, PLEKHG7,
PLPP1, POLDIP3, POLQ, POLR2B, POMGNT2, POPDC2, POSTN, PPIB, PPP1CB, PPP1R1B, PPP3CC, PRDX6, PROM1, PRR27, PTK2B, PTPRB, PUM2, RAB36, RALGAPB, RAPGEF4, RCC2, RGPD4, RHOBTB3, RIMS1, RIPPLY1,
RNASEL, RNF181, RPL5, RPS14, RPS24, RPS4X, RTN4, SALL1, SALL4, SAXO6, SCAMP1, SCAMP4, SCLT1, SCN8A, SEC16B, SENP6, SERPINB10, SH3D19, SIX1, SLC18B1, SLC1A7, SLC20A2, SLC22A5, SLC4A8, SLC4A9,
SLC5A9, SLF2, SMCO1, SMCO3, SNRPC, SPANXN3, SPG11, SPIDR, STARD3NL, STAT3, STIM2, STK4, STON2, SUCNR1, SULT1C3, SUN3, SVIL, SYNE1, SYNPO2, SYT14, TAFA1, TAL2, TAS2R1, TAS2R19, TASOR,
TBC1D5, TCEAL1, TCOF1, TDRD7, TECTA, TEF, TFR2, TGM7, TIA1, TLN2, TMEM114, TMEM207, TMEM225B, TMEM35B, TMIE, TMPRSS13, TPTE2, TRAPPC10, TRAPPC14, TRAPPC3L, TRMT9B, TRPC4, TRPM7, TSGA10, TSPAN19,
TXNDC9, UBA1, UBE2W, UBL7, UGT2B10, VCAN, WASHC4, XPC, ZC3H14, ZCCHC4, ZCWPW1, ZDHHC14, ZFY, ZMIZ1, ZNF222, ZNF284, ZNF516, ZNF726, ZNF780A, ZNF780B, ZNF804A, ZNG1E, ZSCAN9
